elevated alkaline phosphatase
Homo sapiens, Harmonizome dataset HPO Gene-Disease Associations

Abnormally increased serum levels of alkaline phosphatase activity. (Human Phenotype Ontology, HP_0003155)

Link: http://compbio.charite.de/hpoweb/showterm?id=HP:0003155
Set type: phenotype
Association: gene-phenotype associations by mapping disease genes to disease phenotypes
Measurement: association by data aggregation

Genes (31):
ABCB11, ABCB4, AKR1D1, COG4, CSF3R, CYP27B1, CYP2R1, CYP7B1, FAM20C, FGF23, FKBP10, LBR, PGAP2, PGAP3, PHEX, PIGA, PIGO, PIGV, PRKCSH, PTH1R, SC5D, SEC63, SLC2A2, SLC34A1, SLC34A3,
SOST, SQSTM1, TCIRG1, TNFRSF11A, VCP, VDR
